Vibrio phage phiVC8: curated Gene Ontology annotations
Source: UniProt-GOA
Evidence codes: EXP inferred from experiment; IDA direct assay

purine nucleotide biosynthetic process (biological process, GO:0006164)
- purZ (N6-succino-2-amino-2'-deoxyadenylate synthase): involved in, IDA PMID:33926955; involved in, IDA PMID:33926954

DNA polymerase activity (molecular function, GO:0034061)
- dpoZ (DNA polymerase DpoZ): enables, EXP PMID:33926956
